GO term: cytoplasmic exosome (RNase complex)
Species: Saccharomyces cerevisiae S288C
Database: Gene Ontology annotations
Description: A ribonuclease complex that has 3-prime to 5-prime processive hydrolytic exoribonuclease activity producing 5-prime-phosphomonoesters. Participates in a multitude of cellular RNA processing and degradation events preventing nuclear export and/or translation of aberrant RNAs. Restricted to processing linear and circular single-stranded RNAs (ssRNA) only. RNAs with complex secondary structures may have to be unwound or pre-processed by co-factors prior to entering the complex, esp if the 3-prime end is structured.
Identifier: GO:0000177
Synonyms: cytoplasmic exosome (ribonuclease complex); cytoplasmic exosome multienzyme ribonuclease complex; prokaryotic exosome multienzyme ribonuclease complex
Parent terms: is a exosome (RNase complex); part of cytoplasm
Aspect: cellular component
Evidence codes: IBA biological aspect of ancestor; IDA direct assay; IEA electronic annotation

Genes annotated directly (10):
- CSL4 (exosome non-catalytic core subunit CSL4): part of, IDA PMID:10465791; IDA PMID:19046973; IBA
- DIS3 (exosome catalytic subunit DIS3): part of, IDA PMID:10465791; IDA PMID:19046973; IBA
- MTR3 (exosome non-catalytic core subunit MTR3): part of, IDA PMID:10465791; IDA PMID:19046973; IBA; IEA
- RRP4 (exosome non-catalytic core subunit RRP4): part of, IDA PMID:10465791; IDA PMID:19046973; IBA
- RRP40 (exosome non-catalytic core subunit RRP40): part of, IDA PMID:10465791; IDA PMID:19046973; IBA
- RRP42 (exosome non-catalytic core subunit RRP42): part of, IDA PMID:10465791; IDA PMID:19046973; IBA; IEA
- RRP43 (exosome non-catalytic core subunit RRP43): part of, IDA PMID:10465791; IDA PMID:19046973; IBA; IEA
- RRP45 (exosome non-catalytic core subunit RRP45): part of, IDA PMID:10465791; IDA PMID:19046973; IBA; IEA
- RRP46 (exosome non-catalytic core subunit RRP46): part of, IDA PMID:10465791; IDA PMID:19046973; IBA; IEA
- SKI6 (exosome non-catalytic core subunit SKI6): part of, IDA PMID:10465791; IDA PMID:19046973; IBA; IEA
